GO0045475 locomotor rhythm
Rattus norvegicus, miEAA, miRWalk GO mature

microRNAs (3):
rno-miR-494-3p, rno-miR-132-3p, rno-miR-21-5p
